GO term: oxidoreductase activity, acting on a sulfur group of donors
Species: Bos taurus
Database: Gene Ontology annotations
Description: Catalysis of an oxidation-reduction (redox) reaction in which a sulfur-containing group acts as a hydrogen or electron donor and reduces a hydrogen or electron acceptor.
Identifier: GO:0016667
Synonyms: oxidoreductase activity, acting on sulphur group of donors
Parent terms: is a oxidoreductase activity
Child terms with annotated genes: disulfide oxidoreductase activity (42); oxidoreductase activity, acting on a sulfur group of donors, NAD(P) as acceptor (9); oxidoreductase activity, acting on a sulfur group of donors, oxygen as acceptor (11); oxidoreductase activity, acting on a sulfur group of donors, disulfide as acceptor (8); oxidoreductase activity, acting on a sulfur group of donors, quinone or similar compound as acceptor (4); sulfiredoxin activity (1)
Aspect: molecular function
Evidence codes: IBA biological aspect of ancestor; IEA electronic annotation

Genes annotated directly (2):
- IFI30 (IFI30 lysosomal thiol reductase): enables, IBA
- SRXN1 (sulfiredoxin 1): enables, IEA

Further genes annotated to more specific terms (53):
GFER, TMX3, SQOR, LOC101904371, E1B773, ERO1A, A0A3Q1MM96, COA7, GLRX, TXNDC17, TXNRD2, MSRB1, COA6, PCYOX1L, P4HB, TXN2, TXNL1, A0AAA9SI25, SUOX, ERO1B, CLIC1, MSRB3, TXNDC5, QSOX2, DNAJC10,
LOC785216, TMX2, TXNRD1, DLD, SELENBP1, SELENOT, TXNDC12, SCO2, NXN, PGK1, SUMF1, A0A3Q1MRD2, PDIA4, CHCHD4, PCYOX1, GLRX2, TMX1, TXN, TXNRD3, PDIA6, GSTO2, MSRB2, MSRA, CCS, PDIA5,
GSR, PDIA3, QSOX1
